Abnormal prolactin level
Homo sapiens, Human Phenotype Ontology gene annotations

Identifier: HP:0040086
Parent terms: is a Anterior hypopituitarism
Child terms with annotated genes: Reduced circulating prolactin concentration (23)

Genes with this phenotype in their diseases (9):
- FOXA2 (forkhead box A2): Combined pituitary hormone deficiencies, genetic forms (ORPHA:95494, frequent)
- GLI2 (GLI family zinc finger 2): Combined pituitary hormone deficiencies, genetic forms (ORPHA:95494, frequent)
- GLI3 (GLI family zinc finger 3): Pallister-Hall syndrome (ORPHA:672, frequent)
- HESX1 (HESX homeobox 1): Combined pituitary hormone deficiencies, genetic forms (ORPHA:95494, frequent)
- LHX4 (LIM homeobox 4): Combined pituitary hormone deficiencies, genetic forms (ORPHA:95494, frequent)
- OTX2 (orthodenticle homeobox 2): Combined pituitary hormone deficiencies, genetic forms (ORPHA:95494, frequent)
- POU1F1 (POU class 1 homeobox 1): Combined pituitary hormone deficiencies, genetic forms (ORPHA:95494, frequent)
- PROP1 (PROP paired-like homeobox 1): Combined pituitary hormone deficiencies, genetic forms (ORPHA:95494, frequent); Non-acquired panhypopituitarism (ORPHA:90695, frequent)
- SOX3 (SRY-box transcription factor 3): Non-acquired panhypopituitarism (ORPHA:90695, frequent)

Genes in whose patients this phenotype was looked for and not seen (3):
- GCNA (germ cell nuclear acidic peptidase): spermatogenic failure, X-linked, 4 (OMIM:301077, 0/7)
- TAF4B (TATA-box binding protein associated factor 4b): spermatogenic failure 13 (OMIM:615841, 0/4)
- ZMYND15 (zinc finger MYND-type containing 15): spermatogenic failure 14 (OMIM:615842, 0/3)

Further genes annotated to more specific terms (18):
- AKT1 (AKT serine/threonine kinase 1)
- BAP1 (BRCA1 associated deubiquitinase 1)
- DBH (dopamine beta-hydroxylase)
- GNAS (GNAS complex locus)
- IGSF1 (immunoglobulin superfamily member 1)
- LHX3 (LIM homeobox 3)
- NF2 (NF2, moesin-ezrin-radixin like (MERLIN) tumor suppressor)
- PDGFB (platelet derived growth factor subunit B)
- PIK3CA (phosphatidylinositol-4,5-bisphosphate 3-kinase catalytic subunit alpha)
- PNPLA6 (patatin like domain 6, lysophospholipase)
- RBM28 (RNA binding motif protein 28)
- SMARCB1 (SWI/SNF related BAF chromatin remodeling complex subunit B1)
- SMARCE1 (SWI/SNF related BAF chromatin remodeling complex subunit E1)
- SMO (smoothened, frizzled class receptor)
- SUFU (SUFU negative regulator of hedgehog signaling)
- TERT (telomerase reverse transcriptase)
- TRAF7 (TNF receptor associated factor 7)
- TRHR (thyrotropin releasing hormone receptor)
